aminopeptidase activity (GO:0004177)
Mus musculus, miEAA, GO Annotations indirect mature

microRNAs (23):
- mmu-miR-1903
- mmu-miR-1927
- mmu-miR-193a-3p
- mmu-miR-193b-3p
- mmu-miR-1941-5p
- mmu-miR-19b-3p
- mmu-miR-26a-5p
- mmu-miR-301b-3p
- mmu-miR-3103-3p
- mmu-miR-324-3p
- mmu-miR-329-3p
- mmu-miR-340-5p
- mmu-miR-342-3p
- mmu-miR-362-3p
- mmu-miR-362-5p
- mmu-miR-377-3p
- mmu-miR-3969
- mmu-miR-466f-3p
- mmu-miR-466i-3p
- mmu-miR-541-5p
- mmu-miR-703
- mmu-miR-706
- mmu-miR-760-3p
